USP2 (Homo sapiens): relations recorded in curated interaction databases

USP2 interacts with ABI2 (IntAct/BioGRID) [PMID 32296183]; ACTN1 (IntAct/BioGRID) [PMID 32296183]; ACTN2 (IntAct/BioGRID) [PMID 32296183]; ACTN3 (IntAct/BioGRID) [PMID 32296183]; AHNAK (BioGRID) [PMID 33074477]; ANXA2 (BioGRID) [PMID 33074477]; APP (IntAct/BioGRID) [PMID 21244100, 21832049, 32814053]; AR (BioGRID) [PMID 36109631]; ASPG (IntAct/BioGRID) [PMID 32296183]; ATN1 (IntAct/BioGRID) [PMID 32296183]; ATP5F1A (BioGRID) [PMID 33074477]; ATXN1 (IntAct) [PMID 32814053]; AURKA (BioGRID) [PMID 21890637]; BAP1 (BioGRID) [PMID 24703950]; BCAR1 (IntAct/BioGRID) [PMID 32296183]; BCL2L2-PABPN1 (BioGRID) [PMID 32296183]; BEGAIN (IntAct/BioGRID/HPRD) [PMID 16189514]; BEND5 (IntAct/BioGRID/HPRD) [PMID 16189514]; BICD2 (IntAct/BioGRID) [PMID 32296183]; BIRC7 (IntAct/BioGRID) [PMID 32296183]; BRCA1 (BioGRID) [PMID 22990118, 23105109]; CACNA2D2 (BioGRID) [PMID 25366495]; CADPS (BioGRID) [PMID 32296183]; CALCOCO2 (IntAct/BioGRID) [PMID 32296183]; CARD11 (BioGRID) [PMID 23264041].
USP2 interacts with CARD9 (IntAct/BioGRID) [PMID 32296183]; CASP8 (BioGRID) [PMID 22179575]; CBLC (BioGRID) [PMID 23105109]; CCDC136 (IntAct/BioGRID) [PMID 25416956, 32296183]; CCDC57 (IntAct/BioGRID) [PMID 25416956]; CCDC85B (IntAct/BioGRID/HPRD) [PMID 16189514]; CCDC88B (IntAct/BioGRID) [PMID 32296183]; CCNA1 (BioGRID) [PMID 22370483]; CCND1 (BioGRID) [PMID 19917254, 35253629]; CDC34 (BioGRID) [PMID 25764917]; CEP63 (IntAct/BioGRID) [PMID 32296183]; CEP70 (IntAct/BioGRID) [PMID 32296183]; CRACR2A (IntAct/BioGRID) [PMID 32296183]; CRACR2B (IntAct/BioGRID) [PMID 32296183]; CRY1 (BioGRID) [PMID 22669941]; CTNNB1 (BioGRID) [PMID 30323974, 33314748]; DDI1 (IntAct/BioGRID) [PMID 32296183]; DEPDC5 (IntAct/BioGRID) [PMID 32296183]; DISC1 (IntAct/BioGRID) [PMID 32296183]; DMWD (IntAct) [PMID 32814053]; DR1 (IntAct) [PMID 32814053]; DSCR4 (IntAct) [PMID 35914814]; DTX3 (IntAct/BioGRID) [PMID 23105109, 32296183]; DUSP21 (IntAct/BioGRID) [PMID 32296183]; DYDC1 (IntAct/BioGRID) [PMID 32296183].
USP2 interacts with E2F4 (BioGRID) [PMID 35253629]; EFHC2 (IntAct/BioGRID) [PMID 32296183]; EGFR (BioGRID) [PMID 22370483]; EIF3L (BioGRID) [PMID 33074477]; EIF4ENIF1 (IntAct/BioGRID) [PMID 32296183]; ENPP1 (BioGRID) [PMID 27226596]; ERBB2 (BioGRID) [PMID 19436748]; EXOC5 (IntAct/BioGRID) [PMID 32296183]; EXOSC8 (IntAct/BioGRID) [PMID 32296183]; FANCD2 (BioGRID) [PMID 32510829]; FASN (BioGRID) [PMID 15050917, 22370483]; FBXW7 (BioGRID) [PMID 33824312]; GEMIN4 (IntAct/BioGRID) [PMID 32296183]; GOLGA2 (IntAct/BioGRID) [PMID 25416956, 32296183]; GOLGA6A (IntAct/BioGRID) [PMID 32296183]; GOLGA6L9 (IntAct/BioGRID) [PMID 32296183]; GPRASP3 (IntAct/BioGRID) [PMID 32296183]; GRB7 (IntAct/BioGRID) [PMID 32296183]; GRIPAP1 (IntAct/BioGRID) [PMID 32296183]; GTF2B (IntAct) [PMID 32814053]; GTF3C3 (IntAct) [PMID 32814053]; H2AC20 (BioGRID) [PMID 26507658]; H2AC4 (BioGRID) [PMID 36932026]; H2AC8 (BioGRID) [PMID 36932026]; H2BC3 (BioGRID) [PMID 36932026].
USP2 interacts with HACE1 (IntAct) [PMID 25026213]; HNF4A (BIND) [PMID 14988562]; HOMER3 (IntAct/BioGRID) [PMID 25416956, 32296183]; HOOK1 (IntAct/BioGRID) [PMID 25416956]; HOOK2 (IntAct/BioGRID/HPRD) [PMID 16189514, 32296183]; HSPB1 (IntAct) [PMID 32814053]; HTRA2 (IntAct) [PMID 32814053]; HTT (IntAct) [PMID 32814053]; IHO1 (IntAct/BioGRID) [PMID 25416956]; IKBKG (BioGRID) [PMID 14695475]; IKZF3 (IntAct/BioGRID) [PMID 32296183]; IL1RL2 (BioGRID) [PMID 29176319]; INTS11 (IntAct/BioGRID) [PMID 32296183]; JAKMIP1 (IntAct/BioGRID) [PMID 32296183]; JPH3 (IntAct) [PMID 32814053]; JRK (IntAct/BioGRID) [PMID 32296183]; KAZN (IntAct/BioGRID) [PMID 32296183]; KCNQ1 (BioGRID) [PMID 22024150]; KIF1B (IntAct) [PMID 32814053]; KIFC3 (IntAct/BioGRID) [PMID 25416956, 32296183]; KRT15 (IntAct/BioGRID/HPRD) [PMID 16189514, 25416956]; KRT27 (IntAct/BioGRID) [PMID 32296183]; KRT31 (IntAct/BioGRID) [PMID 32296183]; KRT33B (IntAct/BioGRID) [PMID 32296183]; KRT34 (IntAct/BioGRID) [PMID 32296183].
USP2 interacts with KRT35 (IntAct/BioGRID) [PMID 32296183]; KRT40 (IntAct/BioGRID) [PMID 25416956, 32296183]; LDLR (BioGRID) [PMID 26666640]; LHX3 (IntAct/BioGRID) [PMID 32296183]; LHX4 (IntAct/BioGRID) [PMID 25416956, 31515488]; LMNA (BioGRID) [PMID 24623722]; LMNB2 (IntAct/BioGRID) [PMID 32296183]; LNX2 (BioGRID) [PMID 23105109]; LONP1 (IntAct/BioGRID) [PMID 19615732]; LONRF1 (BioGRID) [PMID 23105109]; LRSAM1 (BioGRID) [PMID 23105109]; LZTS2 (IntAct/BioGRID) [PMID 25416956, 32296183]; MALT1 (BioGRID) [PMID 23264041, 28052131]; MAP3K2 (BioGRID) [PMID 24975362]; MAP3K7 (BioGRID) [PMID 23264041]; MAVS (BioGRID) [PMID 30410068]; MDM2 (IntAct/BioGRID/HPRD) [PMID 17290220, 35253629]; MDM4 (BioGRID) [PMID 19838211, 24445145]; MID1IP1 (BioGRID) [PMID 33961781]; MID2 (IntAct/BioGRID) [PMID 32296183]; MLKL (BioGRID) [PMID 34999730]; MNAT1 (BioGRID) [PMID 23105109]; MORN5 (IntAct/BioGRID) [PMID 32296183]; MOV10 (BioGRID) [PMID 22658674]; MRPL28 (IntAct/BioGRID) [PMID 32296183].
USP2 interacts with MTUS2 (IntAct/BioGRID) [PMID 25416956, 32296183]; MYC (BioGRID) [PMID 25895136]; MYH9 (BioGRID) [PMID 36448053]; MYLIP (BioGRID) [PMID 26666640]; NAB2 (IntAct/BioGRID) [PMID 32296183]; NBN (BioGRID) [PMID 36436562]; NDEL1 (IntAct/BioGRID) [PMID 25416956, 32296183]; NEFL (IntAct/BioGRID) [PMID 25416956, 32296183]; NFKB2 (BioGRID/HPRD) [PMID 14743216]; NOTCH1 (BioGRID) [PMID 30975888]; NR3C1 (BioGRID) [PMID 36109631]; NXF1 (BioGRID) [PMID 22658674]; OIP5 (IntAct/BioGRID) [PMID 32296183]; OPTN (IntAct/BioGRID) [PMID 25026213, 32296183]; ORC3 (BioGRID) [PMID 31160578]; ORC5 (BioGRID) [PMID 31160578]; PALB2 (BioGRID) [PMID 26649820]; PCGF6 (BioGRID) [PMID 23105109]; PCNA (BioGRID) [PMID 22904075]; PEX5 (BioGRID) [PMID 26484888]; PIBF1 (BioGRID) [PMID 32296183]; PICK1 (IntAct/BioGRID) [PMID 32296183]; PIK3R3 (IntAct/BioGRID) [PMID 25814554]; PLA2G2A (BioGRID) [PMID 22118674]; PLEKHG4 (IntAct/BioGRID) [PMID 32296183].
USP2 interacts with PNMA1 (IntAct/BioGRID) [PMID 25416956]; POU2AF1 (IntAct/BioGRID) [PMID 32296183]; PRDM14 (IntAct/BioGRID) [PMID 32296183]; PRKAA1 (BioGRID) [PMID 16306228]; PRKN (IntAct) [PMID 32814053]; PRPS1 (IntAct) [PMID 32814053]; PRR5L (IntAct/BioGRID) [PMID 32296183]; RAB1A (BioGRID) [PMID 33074477]; RABEP1 (IntAct/BioGRID) [PMID 32296183]; RAD18 (BioGRID) [PMID 25023518]; RBCK1 (BioGRID) [PMID 23105109]; RECQL4 (BioGRID) [PMID 36436562]; RFX6 (IntAct/BioGRID) [PMID 32296183]; RIPK1 (BioGRID) [PMID 22179575, 22659130]; RNF11 (IntAct/BioGRID) [PMID 23751493, 32814053]; RNF125 (BioGRID) [PMID 23105109]; RNF126 (BioGRID) [PMID 23105109]; RNF144B (BioGRID) [PMID 23105109]; RNF166 (BioGRID) [PMID 23105109]; RPS27A (IntAct) [PMID 16905103]; RRP15 (IntAct/BioGRID) [PMID 19615732]; RUNDC3A (IntAct/BioGRID) [PMID 32296183]; S100A10 (IntAct/BioGRID) [PMID 32296183]; SCNN1A (BioGRID) [PMID 18701608, 21478478]; SCNN1B (BioGRID) [PMID 18701608].
USP2 interacts with SCNN1G (BioGRID) [PMID 18701608, 21478478]; SERPINC1 (BioGRID) [PMID 34324733]; SETX (IntAct) [PMID 32814053]; SF3B1 (BioGRID) [PMID 33074477]; SF3B3 (BioGRID) [PMID 33074477]; SH2B2 (IntAct/BioGRID) [PMID 32296183]; SKP2 (BioGRID) [PMID 34425107]; SMAD2 (BioGRID) [PMID 29490279]; SMAD3 (BioGRID) [PMID 29490279]; SMAD7 (BioGRID) [PMID 35332268]; SNAI1 (BioGRID) [PMID 31911859]; SNCA (IntAct/BioGRID) [PMID 30021006, 32814053]; SOD1 (IntAct) [PMID 32814053]; SORBS3 (IntAct/BioGRID) [PMID 32296183]; SPAG8 (IntAct/BioGRID) [PMID 32296183]; SPDYE4 (IntAct/BioGRID) [PMID 32296183]; SPRED1 (IntAct) [PMID 32814053]; SRRT (BioGRID) [PMID 33074477]; STAT1 (BioGRID) [PMID 27434509]; STAT5B (IntAct/BioGRID) [PMID 32296183]; STING1 (BioGRID) [PMID 27801882]; TARDBP (IntAct) [PMID 32814053]; TAX1BP1 (IntAct/BioGRID) [PMID 32296183]; TBK1 (BioGRID) [PMID 25070846]; TEKT4 (IntAct/BioGRID) [PMID 32296183].
USP2 interacts with TFIP11 (IntAct/BioGRID) [PMID 32296183]; TGFBR1 (BioGRID) [PMID 29490279]; TGFBR2 (BioGRID) [PMID 29490279]; TLE5 (IntAct/BioGRID) [PMID 32296183]; TNFAIP2 (IntAct/BioGRID) [PMID 32296183]; TNFRSF1A (BioGRID) [PMID 22179575]; TRADD (BioGRID) [PMID 22179575]; TRAF1 (IntAct/BioGRID) [PMID 32296183]; TRAF2 (IntAct/BioGRID/HPRD) [PMID 16189514, 22179575, 22659130, 25416956, 32296183]; TRAF6 (IntAct/BioGRID) [PMID 20622874, 23264041, 25416956]; TRAIP (BioGRID) [PMID 23105109]; TRIM21 (BioGRID) [PMID 23105109]; TRIM23 (IntAct/BioGRID) [PMID 23105109, 32296183]; TRIM27 (IntAct/BioGRID) [PMID 23105109, 25416956, 32296183]; TRIM34 (BioGRID) [PMID 23105109]; TRIM35 (BioGRID) [PMID 23105109]; TRIM39 (BioGRID) [PMID 23105109]; TRIM46 (BioGRID) [PMID 23105109]; TRIM5 (BioGRID) [PMID 23105109]; TRIM50 (IntAct/BioGRID) [PMID 32296183]; TRIM54 (BioGRID) [PMID 22626734]; TRIM63 (BioGRID) [PMID 22626734]; TRIM74 (BioGRID) [PMID 23105109]; TRIM8 (BioGRID) [PMID 23105109]; TRIM9 (BioGRID) [PMID 23105109].
USP2 interacts with TRIP6 (IntAct/BioGRID) [PMID 32296183]; TUBB6 (BioGRID) [PMID 33074477]; UBA1 (IntAct) [PMID 25026213]; UBA52 (IntAct) [PMID 16905103]; UBB (IntAct/DIP) [PMID 16905103]; UBC (IntAct/BioGRID) [PMID 16196087, 16905103, 19373254, 20516210, 20622874, 20940148 and 16 more]; UBE2L3 (IntAct) [PMID 25026213]; UBE2S (BioGRID) [PMID 20622874]; UBOX5 (BioGRID) [PMID 23105109]; USHBP1 (IntAct/BioGRID) [PMID 32296183]; USP15 (BioGRID) [PMID 31477895]; USP21 (BioGRID) [PMID 22626734]; USP54 (IntAct/BioGRID) [PMID 32296183]; VCAM1 (BioGRID) [PMID 26337389]; VPS28 (IntAct/BioGRID) [PMID 32296183]; VPS52 (IntAct/BioGRID) [PMID 25416956, 32296183]; WFS1 (IntAct) [PMID 32814053]; ZAP70 (BioGRID) [PMID 26936881]; ZBED1 (IntAct/BioGRID) [PMID 32296183]; ZIM2 (IntAct/BioGRID) [PMID 32296183]; ZNF598 (BioGRID) [PMID 22751931]; ZRANB1 (IntAct/BioGRID) [PMID 32296183].
USP2 is in a complex with CHUK (CORUM) [PMID 14743216]; FBXW7 (CORUM) [PMID 14743216]; IKBKB (CORUM) [PMID 14743216]; IKBKG (CORUM) [PMID 14743216]; MAP3K14 (CORUM) [PMID 14743216]; NFKB2 (CORUM) [PMID 14743216]; REL (CORUM) [PMID 14743216]; RELA (CORUM) [PMID 14743216]; SEC16A (CORUM) [PMID 14743216].